SLC1A7 (Homo sapiens): relations recorded in curated interaction databases

SLC1A7 interacts with PCNA (IntAct) [PMID 26030842]; SNTA1 (BioGRID) [PMID 15123239]; ZNF420 (IntAct/BioGRID) [PMID 21988832].